Organism: Homo sapiens
Source: miEAA, miRTarBase mature

microRNAs (2):
- hsa-miR-26b-5p
- hsa-miR-708-5p

microRNA set: CNTFR
